Organism: Homo sapiens
Source: Harmonizome dataset NURSA Protein Complexes
Set type: protein complex
Association: protein-protein complex associations by identification of protein in complex recovered using IP-MS
Measurement: protein complex by immuno-precipitation followed by mass spectrometry

Genes (158):
MYH9, PTBP1, ANLN, HDAC1, GCN1, PFKL, PARP1, CLCN3, SEC16A, KIF2C, CCT5, EEF1A2, HCFC1, MCM2, VCP, CAND1, HSPA8, RAD50, CNOT10, CENPE, DDX19A, CNOT3, TNPO1, UBA52, PRPF19,
MIOS, RUVBL1, MCM3, DDX39A, DCD, ANKZF1, CCAR2, PDS5A, HELLS, CCT4, CNOT12, TUBA3E, RILP, FER1L5, EEF1A1, LMNA, HSPA6, AHNAK, LILRB2, SYMPK, EIF4G1, IVNS1ABP, CHAF1A, NLK, OXSR1,
YBX1, RUVBL2, RACGAP1, GATAD2B, CLASP1, C4B, INTS1, SMARCA4, CCT6A, CAMSAP2, HNRNPM, HSPA1L, WDCP, EIF5B, API5, HSP90AA1, SRRT, MCM7, CCT2, FASN, CLASP2, KIF11, GTF2I, PSMC2, MARS1,
TLN1, EIF4A2, SETD1A, MCM4, KPNB1, TRIM28, IQGAP1, TUBB2A, SMC3, PABPC4, MLH1, ERCC6L, HSPA1B, NELFB, TUBB4B, CKAP5, XRCC5, SEPTIN9, CHD8, ABCF3, CCT3, NUCLEOLIN, RPRD2, CBS, SCAF8,
TUBA1C, HNRNPK, MSH6, CSE1L, TNPO2, CAD, TUBG2, PUF60, CNOT6L, EPRS1, CNOT11, MCM6, EIF2B4, SMARCC2, RXRB, PLOD3, MTA2, WAPL, CNOT1, MCM5, RFX5, TOP2A, KIF23, HNRNPF, DNM2,
HSPA5, FANCI, TRIP13, MAGED2, TUBB6, PFKP, HSPA2, RFX3, MAP7D3, KIFC1, XPO1, MYO1B, VIM, MED17, HEATR5A, NUP155, SMC1A, SMC2, CHD5, TCOF1, CCDC175, CTNND1, CPSF6, EIF3F, DIAPH1,
CCT7, TUBB, DIAPH3, CHD9, HSP90AB1, KLHL29, PATL1, MCMBP

Gene list: BL5659 (ANKZF1)
